Aplasia of the distal phalanx of the 5th finger
Homo sapiens, Human Phenotype Ontology gene annotations

Absence of the distal phalanx of the little (5th) finger.

Identifier: HP:0009246
Synonyms: Absent outermost little finger bone; Absent outermost pinkie finger bone; Absent outermost pinky finger bone
Parent terms: is a Aplasia of the 5th finger; is a Aplasia/Hypoplasia of the distal phalanx of the 5th finger; is a Aplasia of distal finger phalanx

Genes with this phenotype in their diseases (2):
- MAU2 (MAU2 sister chromatid cohesion factor): Cornelia de Lange syndrome 7 (OMIM:621570, 2/16)
- HOXA13 (homeobox A13): hand-foot-genital syndrome (OMIM:140000, 1/1)
